PMC7327976-mmc12.xlsx-down CKD SGs-gene Symbol
Homo sapiens, Enrichr library Rummagene signatures

Study: PMC7327976
Set type: gene sets mined from supplementary tables of open-access papers
Resource: https://rummagene.com/

Labelled down (26):
- CHST10 (carbohydrate sulfotransferase 10)
- CRLF2 (cytokine receptor like factor 2)
- DEAF1 (DEAF1 transcription factor)
- FBLN1 (fibulin 1)
- GABRA2 (gamma-aminobutyric acid type A receptor subunit alpha2)
- HYAL3 (hyaluronidase 3)
- ISLR (immunoglobulin superfamily containing leucine rich repeat)
- LALBA (lactalbumin alpha)
- LAMC2 (laminin subunit gamma 2)
- MAP3K9 (mitogen-activated protein kinase kinase kinase 9)
- MFAP3L (microfibril associated protein 3 like)
- NT5DC3 (5'-nucleotidase domain containing 3)
- PDGFRA (platelet derived growth factor receptor alpha)
- PDGFRL (platelet derived growth factor receptor like)
- PF4 (platelet factor 4)
- PF4V1 (platelet factor 4 variant 1)
- PIGR (polymeric immunoglobulin receptor)
- POGLUT2 (protein O-glucosyltransferase 2)
- RAPGEF5 (Rap guanine nucleotide exchange factor 5)
- RCN2 (reticulocalbin 2)
- RSF1 (remodeling and spacing factor 1)
- SFTPC (surfactant protein C)
- SOD3 (superoxide dismutase 3)
- SPON1 (spondin 1)
- STC2 (stanniocalcin 2)
- STX1A (syntaxin 1A)
